XKR8 (Homo sapiens): relations recorded in curated interaction databases

XKR8 interacts with ADGRG5 (BioGRID) [PMID 33961781]; C5AR1 (BioGRID) [PMID 33961781]; CFTR (IntAct) [PMID 35156780]; CXCR4 (BioGRID) [PMID 33961781]; GPR21 (BioGRID) [PMID 33961781]; NOTCH3 (BioGRID) [PMID 25356737]; PTGIR (IntAct/BioGRID) [PMID 28514442, 33961781].